CENPW (Homo sapiens): relations recorded in curated interaction databases

CENPW interacts with BTRC (BioGRID) [PMID 27861801, 29863914, 30267325]; CENPA (IntAct) [PMID 19533040]; CENPB (BioGRID) [PMID 25775162]; CENPS (IntAct) [PMID 22304917]; CENPT (IntAct/BioGRID) [PMID 19533040, 22304917, 23926101, 25775162, 33961781]; CENPX (IntAct) [PMID 22304917]; COPS5 (BioGRID) [PMID 23926101, 29863914]; CUL1 (BioGRID) [PMID 29863914]; ELOC (BioGRID) [PMID 30267325]; FBXW11 (BioGRID) [PMID 29863914]; H3C1 (BioGRID) [PMID 25775162]; H3C10 (BioGRID) [PMID 25775162]; H3C11 (BioGRID) [PMID 25775162]; H3C12 (BioGRID) [PMID 25775162]; H3C2 (BioGRID) [PMID 25775162]; H3C3 (BioGRID) [PMID 25775162]; H3C4 (BioGRID) [PMID 25775162]; H3C6 (BioGRID) [PMID 25775162]; H3C7 (BioGRID) [PMID 25775162]; H3C8 (BioGRID) [PMID 25775162]; HNRNPU (BioGRID) [PMID 27861801]; NPM1 (BioGRID) [PMID 28920929]; PMVK (BioGRID) [PMID 33961781]; RARA (BioGRID) [PMID 28920929]; RBX1 (BioGRID) [PMID 29863914].
CENPW interacts with SKP2 (BioGRID) [PMID 29863914].
CENPW is in a complex with CENPC (IntAct) [PMID 14681455, 18007590, 18097444, 36085283]; CENPH (IntAct) [PMID 14681455, 18007590, 18097444, 36085283]; CENPI (IntAct) [PMID 14681455, 18007590, 18097444, 36085283]; CENPK (IntAct) [PMID 14681455, 18007590, 18097444, 36085283]; CENPL (IntAct) [PMID 14681455, 18007590, 18097444, 36085283]; CENPM (IntAct) [PMID 14681455, 18007590, 18097444, 36085283]; CENPN (IntAct) [PMID 14681455, 18007590, 18097444, 36085283]; CENPO (IntAct) [PMID 14681455, 18007590, 18097444, 36085283]; CENPP (IntAct) [PMID 14681455, 18007590, 18097444, 36085283]; CENPQ (IntAct) [PMID 14681455, 18007590, 18097444, 36085283]; CENPS (IntAct/CORUM) [PMID 14681455, 18007590, 18097444, 22304917, 36085283]; CENPT (IntAct/CORUM) [PMID 14681455, 18007590, 18097444, 22304917, 36085283]; CENPU (IntAct) [PMID 14681455, 18007590, 18097444, 36085283]; CENPX (IntAct/CORUM) [PMID 14681455, 18007590, 18097444, 22304917, 36085283]; ITGB3BP (IntAct) [PMID 14681455, 18007590, 18097444, 36085283].